all-trans-retinyl-palmitate hydrolase, 11-cis retinol forming activity
Canis lupus familiaris, Gene Ontology annotations

Catalysis of the reaction: H2O + all-trans-retinyl palmitate = 11-cis-retinol + H+ + palmitate.

Identifier: GO:0052884
Parent terms: is a retinyl-palmitate esterase activity
Aspect: molecular function
Evidence codes: IEA electronic annotation; ISS sequence or structural similarity

Genes annotated directly (1):
- RPE65 (retinoid isomerohydrolase RPE65): enables, IEA; ISS
